Pathway: cytochrome P450 monooxygenase mediated pathway of arachidonic acid metabolism
Species: Rattus norvegicus
Database: Rat Genome Database Pathway Ontology annotations
Description: Cytochrome P450 monooxygenase pathway is one the three major routes of arachidonic acid oxygenation.
Identifier: PW:0000463
Parent terms: is a arachidonic acid metabolic pathway
Evidence codes: IDA direct assay; IMP mutant phenotype

Genes annotated directly (5):
- Cyp4a2 (cytochrome P450, family 4, subfamily a, polypeptide 2): IMP PMID:12857783
- Cyp4a1 (cytochrome P450, family 4, subfamily a, polypeptide 1): IMP PMID:12857783
- Cyp2b12 (cytochrome P450, family 2, subfamily b, polypeptide 12): IDA PMID:9535921
- Cyp4a3 (cytochrome P450, family 4, subfamily a, polypeptide 3): IMP PMID:12857783
- Cyp4f1 (cytochrome P450, family 4, subfamily f, polypeptide 1): IDA PMID:14634044
